# 84625-61-6 BOSS

Organism: Homo sapiens
Source: Enrichr library DSigDB
Set type: genes related to a drug: targets, kinase assay hits, perturbation signatures and literature links
Resource: http://tanlab.ucdenver.edu/DSigDB/DSigDBv1.0/

Genes (27):
- AVPR2 (arginine vasopressin receptor 2)
- BBS9 (Bardet-Biedl syndrome 9)
- CD4 (CD4 molecule)
- CDT1 (chromatin licensing and DNA replication factor 1)
- CFTR (CF transmembrane conductance regulator)
- CYGB (cytoglobin)
- CYP2B6 (cytochrome P450 family 2 subfamily B member 6)
- CYP2C8 (cytochrome P450 family 2 subfamily C member 8)
- CYP51A1 (cytochrome P450 family 51 subfamily A member 1)
- ESR1 (estrogen receptor 1)
- GYPE (glycophorin E (MNS blood group))
- HLP (hyperkeratosis lenticularis perstans)
- HSP90AA1 (heat shock protein 90 alpha family class A member 1)
- IFNG (interferon gamma)
- ITS
- KDR (kinase insert domain receptor)
- KRIT1 (KRIT1 ankyrin repeat containing)
- LDHA (lactate dehydrogenase A)
- MAPT (microtubule associated protein tau)
- NFE2L2 (NFE2 like bZIP transcription factor 2)
- NR1H4 (nuclear receptor subfamily 1 group H member 4)
- POMC (proopiomelanocortin)
- SERPINF2 (serpin family F member 2)
- TDP1 (tyrosyl-DNA phosphodiesterase 1)
- TNNC1 (troponin C1, slow skeletal and cardiac type)
- TNNI3 (troponin I3, cardiac type)
- TNNT2 (troponin T2, cardiac type)
